Organism: Homo sapiens
Source: Enrichr library Rummagene transcription factors
Set type: gene sets mined from supplementary tables of open-access papers
Resource: https://rummagene.com/

Genes (98):
- ABHD16A (abhydrolase domain containing 16A, phospholipase)
- ABR (ABR activator of RhoGEF and GTPase)
- ACTN4 (actinin alpha 4)
- ADAMTSL4 (ADAMTS like 4)
- AP5B1 (adaptor related protein complex 5 subunit beta 1)
- ARHGAP26 (Rho GTPase activating protein 26)
- ARHGAP27 (Rho GTPase activating protein 27)
- ARID3A (AT-rich interaction domain 3A)
- ATG3 (autophagy related 3)
- ATOSB (atos homolog B)
- BEST1 (bestrophin 1)
- BIN2 (bridging integrator 2)
- BNIP3L (BCL2 interacting protein 3 like)
- CACUL1 (CDK2 associated cullin domain 1)
- CALCOCO2 (calcium binding and coiled-coil domain 2)
- CASP1 (caspase 1)
- CHFR (checkpoint with forkhead and ring finger domains)
- CLEC7A (C-type lectin domain containing 7A)
- CMIP (c-Maf inducing protein)
- CUEDC1 (CUE domain containing 1)
- CYRIA (CYFIP related Rac1 interactor A)
- DENND10 (DENN domain containing 10)
- DENND10P1 (DENND10 pseudogene 1)
- DOCK8 (dedicator of cytokinesis 8)
- EHBP1L1 (EH domain binding protein 1 like 1)
- ELF4 (E74 like ETS transcription factor 4)
- ETV6 (ETS variant transcription factor 6)
- EVI2A (ecotropic viral integration site 2A)
- FAM120A (family with sequence similarity 120 member A)
- FCGR2A (Fc gamma receptor IIa)
- FCGR2B (Fc gamma receptor IIb)
- FCGR2C (Fc gamma receptor IIc (gene/pseudogene))
- FGL2 (fibrinogen like 2)
- FMNL1 (formin like 1)
- GAB2 (GRB2 associated binding protein 2)
- GAB4 (GRB2 associated binding protein family member 4)
- GLYR1 (glyoxylate reductase 1 homolog)
- GNAI2 (G protein subunit alpha i2)
- GNB1 (G protein subunit beta 1)
- HACD4 (3-hydroxyacyl-CoA dehydratase 4)
- IQCE (IQ motif containing E)
- ITPRID2 (ITPR interacting domain containing 2)
- KIAA0513 (KIAA0513)
- KIF13A (kinesin family member 13A)
- LASP1 (LIM and SH3 protein 1)
- LCP1 (lymphocyte cytosolic protein 1)
- MEFV (MEFV innate immunity regulator, pyrin)
- MIDN (midnolin)
- MLKL (mixed lineage kinase domain like pseudokinase)
- MSN (moesin)
- MYD88 (MYD88 innate immune signal transduction adaptor)
- NCF2 (neutrophil cytosolic factor 2)
- NFIL3 (nuclear factor, interleukin 3 regulated)
- PAK1 (p21 (RAC1) activated kinase 1)
- PCBP1 (poly(rC) binding protein 1)
- PELI2 (pellino E3 ubiquitin protein ligase family member 2)
- PICALM (phosphatidylinositol binding clathrin assembly protein)
- PILRB (paired immunoglobin like type 2 receptor beta)
- PLCB2 (phospholipase C beta 2)
- PLEK (pleckstrin)
- PTPRE (protein tyrosine phosphatase receptor type E)
- QKI (QKI, KH domain containing RNA binding)
- RAB35 (RAB35, member RAS oncogene family)
- RAB5C (RAB5C, member RAS oncogene family)
- RAB8A (RAB8A, member RAS oncogene family)
- RCBTB2 (RCC1 and BTB domain containing protein 2)
- RIT1 (Ras like without CAAX 1)
- RNASEK (ribonuclease K)
- RNF19B (ring finger protein 19B)
- RNF40 (ring finger protein 40)
- SBF2 (SET binding factor 2)
- SCLT1 (sodium channel and clathrin linker 1)
- SH3BP2 (SH3 domain binding protein 2)
- SH3KBP1 (SH3 domain containing kinase binding protein 1)
- SIGLEC14 (sialic acid binding Ig like lectin 14)
- SIGLEC5 (sialic acid binding Ig like lectin 5)
- SLC22A15 (solute carrier family 22 member 15)
- SLC43A2 (solute carrier family 43 member 2)
- SQSTM1 (sequestosome 1)
- STAU1 (staufen double-stranded RNA binding protein 1)
- STK3 (serine/threonine kinase 3)
- TBK1 (TANK binding kinase 1)
- TFE3 (transcription factor binding to IGHM enhancer 3)
- THEMIS2 (thymocyte selection associated family member 2)
- TLE4 (TLE family member 4, transcriptional corepressor)
- TMEM127 (transmembrane protein 127)
- TNFAIP2 (TNF alpha induced protein 2)
- TNFRSF1B (TNF receptor superfamily member 1B)
- TNRC18 (trinucleotide repeat containing 18)
- TOP3A (DNA topoisomerase III alpha)
- TOR1A (torsin family 1 member A)
- TRPC4AP (transient receptor potential cation channel subfamily C member 4 associated protein)
- UBE2D3 (ubiquitin conjugating enzyme E2 D3)
- VDR (vitamin D receptor)
- YTHDF3 (YTH N6-methyladenosine RNA binding protein F3)
- ZDHHC5 (zDHHC palmitoyltransferase 5)
- ZFAND3 (zinc finger AN1-type containing 3)
- ZNF710 (zinc finger protein 710)

Gene list: PMC4196925-pone.0109760.s005.xlsx-Supp Table 1 Genes In Immune mo-ELF4 Mod ELF4
Study: PMC4196925
